# MUC13

Organism: Homo sapiens
Source: miEAA, miRTarBase mature

microRNAs (3):
hsa-miR-128-3p hsa-miR-132-3p hsa-miR-148b-3p
